# positive regulation of leukocyte mediated cytotoxicity (GO:0001912)

Organism: Homo sapiens
Source: miEAA, GO Annotations indirect mature

microRNAs (1):
- hsa-miR-26a-5p
